microRNA set: Highly expressed in Chondrocyte
Species: Mus musculus
Database: miEAA, Cellular miRNAome Highly expressed mature

microRNAs (14):
mmu-let-7c-5p, mmu-miR-100-5p, mmu-miR-10b-5p, mmu-miR-125b-5p, mmu-miR-127-3p, mmu-miR-140-3p, mmu-miR-143-3p, mmu-miR-148a-3p, mmu-miR-191-5p, mmu-miR-199a-3p, mmu-miR-21a-5p, mmu-miR-22-3p, mmu-miR-222-3p, mmu-miR-27a-3p
